# voltage-gated sodium channel activity involved in Purkinje myocyte action potential

Organism: Homo sapiens
Source: Gene Ontology annotations
Aspect: molecular function
Evidence codes: IMP mutant phenotype

Enables the transmembrane transfer of a sodium ion by a voltage-gated channel through the plasma membrane of a Purkinje myocyte contributing to the depolarization phase of an action potential. A voltage-gated channel is a channel whose open state is dependent on the voltage across the membrane in which it is embedded.

Genes annotated directly (1):
- SCN5A (sodium voltage-gated channel alpha subunit 5): enables, IMP PMID:22766342

Identifier: GO:0086062
Parent terms: is a voltage-gated sodium channel activity involved in cardiac muscle cell action potential
